Pseudomonas syringae pv. tomato: curated Gene Ontology annotations
Source: UniProt-GOA
Evidence codes: EXP inferred from experiment; IDA direct assay

L-proline metabolic process (biological process, GO:0006560)
- dpkA (Delta(1)-pyrroline-2-carboxylate/Delta(1)-piperideine-2-carboxylate reductase): involved in, IDA PMID:16192274

methylamine metabolic process (biological process, GO:0030416)
- dpkA: involved in, IDA PMID:16192274

symbiont-mediated perturbation of host transcription (biological process, GO:0052026)
- avrRpt2 (Cysteine protease avirulence protein AvrRpt2): involved in, IDA PMID:23435660

extracellular region (cellular component, GO:0005576)
- avrRpt2: located in, EXP PMID:10361296; located in, EXP PMID:14526114; located in, EXP PMID:11204781

host cell plasma membrane (cellular component, GO:0020002)
- avrRpt2: located in, EXP PMID:14526114

periplasmic space (cellular component, GO:0042597)
- copC (Copper resistance protein C): located in, EXP PMID:1924351

N-methyl-L-alanine dehydrogenase activity (molecular function, GO:0050132)
- dpkA: enables, EXP PMID:16192274

NADP+ binding (molecular function, GO:0070401)
- dpkA: enables, IDA PMID:16192274

delta1-piperideine-2-carboxylate reductase activity (molecular function, GO:0047125)
- dpkA: enables, IDA PMID:16192274

identical protein binding (molecular function, GO:0042802)
- dpkA: enables, IDA PMID:16192274

protein homodimerization activity (molecular function, GO:0042803)
- dpkA: enables, IDA PMID:16192274

pyrroline-2-carboxylate reductase activity (molecular function, GO:0050241)
- dpkA: enables, IDA PMID:16192274
